GO term: peptidyl-prolyl cis-trans isomerase activity
Species: Canis lupus familiaris
Database: Gene Ontology annotations
Description: Catalysis of the reaction: peptidyl-proline (omega=180) = peptidyl-proline (omega=0).
Identifier: GO:0003755
Synonyms: cis-trans proline isomerase activity
Parent terms: is a cis-trans isomerase activity; is a catalytic activity, acting on a protein
Aspect: molecular function
Evidence codes: IBA biological aspect of ancestor; IEA electronic annotation

Genes annotated directly: enables, IEA (27):
- A0A8I3MVI9
- A0A8I3N0M8
- A0A8I3P1J5
- A0A8I3RV19
- A0A8I3S0J0
- AIP (aryl hydrocarbon receptor interacting protein)
- AIPL1 (aryl hydrocarbon receptor interacting protein like 1)
- CWC27 (CWC27 spliceosome associated cyclophilin)
- FKBP15 (FKBP prolyl isomerase family member 15)
- FKBP2 (FKBP prolyl isomerase 2)
- FKBP3 (FKBP prolyl isomerase 3)
- FKBP4 (FKBP prolyl isomerase 4)
- FKBP6 (FKBP prolyl isomerase family member 6 (inactive))
- FKBP7 (FKBP prolyl isomerase 7)
- FKBP8 (FKBP prolyl isomerase 8)
- LOC100686132 (peptidyl-prolyl cis-trans isomerase FKBP3-like)
- LOC102157017 (peptidyl-prolyl cis-trans isomerase-like 3)
- LOC119881669 (peptidyl-prolyl cis-trans isomerase FKBP1A)
- LOC607841 (peptidyl-prolyl cis-trans isomerase FKBP3-like)
- PIN4 (peptidylprolyl cis/trans isomerase, NIMA-interacting 4)
- PPIE (peptidylprolyl isomerase E)
- PPIH (peptidylprolyl isomerase H)
- PPIL2 (peptidylprolyl isomerase like 2)
- PPIL4 (peptidylprolyl isomerase like 4)
- PPIL6 (peptidylprolyl isomerase like 6)
- PTPA (protein phosphatase 2 phosphatase activator)
- RANBP2 (RAN binding protein 2)

Genes annotated directly: enables, IEA; IBA (27):
- A0A8I3NVG7
- A0A8I3NBZ4
- PIN1 (peptidylprolyl cis/trans isomerase, NIMA-interacting 1)
- A0A8I3N2V9
- FKBP11 (FKBP prolyl isomerase 11)
- PPIF (peptidylprolyl isomerase F)
- FKBP1A (FKBP prolyl isomerase 1A)
- FKBP1B (FKBP prolyl isomerase 1B)
- NKTR (natural killer cell triggering receptor)
- A0A8I3P9X3
- PPIB (peptidylprolyl isomerase B)
- PPIL3 (peptidylprolyl isomerase like 3)
- PPWD1 (peptidylprolyl isomerase domain and WD repeat containing 1)
- PPIG (peptidylprolyl isomerase G)
- A0A8I3PMY7
- LOC483905 (peptidyl-prolyl cis-trans isomerase A-like)
- FKBP9 (FKBP prolyl isomerase 9)
- A0A8I3NGH1
- A0A8I3P0E7
- PPIC (peptidylprolyl isomerase C)
- PPID (peptidylprolyl isomerase D)
- A0A8I3PK62
- A0A8I3PUW8
- PPIL1 (peptidylprolyl isomerase like 1)
- PPIA (peptidylprolyl isomerase A)
- FKBP10 (FKBP prolyl isomerase 10)
- LOC119880472 (peptidyl-prolyl cis-trans isomerase FKBP1B)
